Organism: Sus scrofa
Source: Gene Ontology annotations
Aspect: molecular function
Evidence codes: IBA biological aspect of ancestor; IEA electronic annotation

Genes annotated directly (1):
- ADPRS: enables, IBA; IEA

GO term: ADP-ribosylserine-[protein] hydrolase activity
Catalysis of the reaction: O-(ADP-D-ribosyl)-L-seryl-[protein] + H2O = ADP-D-ribose + L-seryl-[protein].
Identifier: GO:0140292
Synonyms: ADP-ribosylserine hydrolase activity
Parent terms: is a hydrolase activity, hydrolyzing N-glycosyl compounds; is a catalytic activity, acting on a protein
